GO term: generation of catalytic spliceosome for second transesterification step
Species: Homo sapiens
Database: Gene Ontology annotations
Description: Conformational rearrangement of the spliceosomal complex containing the RNA products from the 1st step of splicing to form the catalytic site for the second step of splicing.
Identifier: GO:0000350
Synonyms: formation of catalytic spliceosome for second transesterification step
Parent terms: is a protein-RNA complex assembly; part of spliceosomal conformational changes to generate catalytic conformation
Aspect: biological process
Evidence codes: IBA biological aspect of ancestor; IEA electronic annotation

Genes annotated directly (2):
- ISY1 (ISY1 spliceosome associated protein): involved in, IEA; IBA
- PRPF18 (pre-mRNA processing factor 18): involved in, IBA
